salivary gland boundary specification
Drosophila melanogaster, Gene Ontology annotations

Determination of where the salivary gland forms, the total number of salivary gland cells and how many cells are allocated to each of the specialised cell types within the salivary gland.

Identifier: GO:0007432
Synonyms: salivary gland determination
Parent terms: is a formation of animal organ boundary; part of salivary gland development
Aspect: biological process
Evidence codes: IDA direct assay; IMP mutant phenotype; TAS traceable author statement

Genes annotated directly (11):
- BthD (BthD selenoprotein): involved in, IDA PMID:14612395
- exd (extradenticle): involved in, TAS PMID:11598957; TAS PMID:12742168
- fra (frazzled): involved in, IMP PMID:15950216
- hth (homothorax): involved in, TAS PMID:11598957; TAS PMID:12742168
- mew (multiple edematous wings): involved in, IMP PMID:15950216
- NetB (Netrin-B): involved in, IMP PMID:15950216
- robo1 (roundabout 1): involved in, IMP PMID:15950216
- robo2 (roundabout 2): involved in, IMP PMID:15950216
- Scr (Sex combs reduced): involved in, TAS PMID:11598957; TAS PMID:12742168
- sli (slit): involved in, IMP PMID:15950216
- unc-5 (unc-5): involved in, IMP PMID:15950216
